GO term: cytoplasmic translational elongation
Species: Aspergillus nidulans FGSC A4
Database: Gene Ontology annotations
Description: The successive addition of amino acid residues to a nascent polypeptide chain during protein biosynthesis in the cytoplasm.
Identifier: GO:0002182
Parent terms: is a translational elongation; part of cytoplasmic translation
Child terms with annotated genes: rescue of stalled cytosolic ribosome (8)
Aspect: biological process
Evidence codes: IEA electronic annotation

Genes annotated directly (2):
- aspf8 (ribosomal protein P2): involved in, IEA
- ANIA_04015 (Eukaryotic translation initiation factor eIF-5A): involved in, IEA

Further genes annotated to more specific terms (8):
- ANIA_02063 (putative translation elongation factor EF-1 subunit)
- ANIA_04530 (putative translation factor pelota)
- ANIA_05721 (transcriptional repressor TCF25 family protein)
- ANIA_07736 (putative C2H2 finger and ankyrin domain protein)
- ANIA_09437 (ubiquitin-protein ligase RKR1)
- ANIA_10068 (E3 ubiquitin-protein ligase HEL2)
- ANIA_10769 (putative DUF814 domain protein)
- cpcB (guanine nucleotide-binding protein subunit beta)
